large face
Mus musculus, Mouse Genome Informatics, Mammalian Phenotype annotations of single-gene genotypes

presence of an abnormally large face

Identifier: MP:0030068
Synonyms: big face; big faces; enlarged face; enlarged faces; increased face size; increased facial size
Parent terms: is a abnormal face size
Child terms with annotated genes: broad face (7)

Genes whose perturbation gives this phenotype (1):
- Ids (iduronate 2-sulfatase): Ids<tm1Dkji>/Y PMID:20652491

Further genes annotated to more specific terms (7):
- Apaf1 (apoptotic peptidase activating factor 1)
- Ankrd11 (ankyrin repeat domain 11)
- Psip1 (PC4 and SFRS1 interacting protein 1)
- Col1a1 (collagen, type I, alpha 1)
- Idua (iduronidase, alpha-L)
- Src (src proto-oncogene, non-receptor tyrosine kinase)
- crf30
